Gene set: multicellular organismal signaling
Species: Homo sapiens
Database: Harmonizome dataset GO Biological Process Annotations 2015
Description: The transfer of information occurring at the level of a multicellular organism. (Gene Ontology, GO_0035637)
Link: http://amigo.geneontology.org/amigo/term/GO:0035637
Set type: biological process

Genes (47):
- AKAP9 (A-kinase anchoring protein 9)
- ANK2 (ankyrin 2)
- CACNA1A (calcium voltage-gated channel subunit alpha1 A)
- CACNA1D (calcium voltage-gated channel subunit alpha1 D)
- CACNG2 (calcium voltage-gated channel auxiliary subunit gamma 2)
- CACNG4 (calcium voltage-gated channel auxiliary subunit gamma 4)
- CAMK2D (calcium/calmodulin dependent protein kinase II delta)
- CAV1 (caveolin 1)
- CHRM5 (cholinergic receptor muscarinic 5)
- CNTNAP2 (contactin associated protein 2)
- CTNNA3 (catenin alpha 3)
- DMRT3 (doublesex and mab-3 related transcription factor 3)
- DRD1 (dopamine receptor D1)
- DRD5 (dopamine receptor D5)
- DSC2 (desmocollin 2)
- DSG2 (desmoglein 2)
- DSP (desmoplakin)
- GJA5 (gap junction protein alpha 5)
- GRM7 (glutamate metabotropic receptor 7)
- HCN4 (hyperpolarization activated cyclic nucleotide gated potassium channel 4)
- JAM3 (junctional adhesion molecule 3)
- JUP (junction plakoglobin)
- KCNA5 (potassium voltage-gated channel subfamily A member 5)
- KCNE1 (potassium voltage-gated channel subfamily E regulatory subunit 1)
- KCNE2 (potassium voltage-gated channel subfamily E regulatory subunit 2)
- KCNE5 (potassium voltage-gated channel subfamily E regulatory subunit 5)
- KCNH2 (potassium voltage-gated channel subfamily H member 2)
- KCNJ2 (potassium inwardly rectifying channel subfamily J member 2)
- KCNQ1 (potassium voltage-gated channel subfamily Q member 1)
- KCNQ2 (potassium voltage-gated channel subfamily Q member 2)
- MEF2A (myocyte enhancer factor 2A)
- NFASC (neurofascin)
- OTOA (otoancorin)
- PAFAH1B1 (platelet activating factor acetylhydrolase 1b regulatory subunit 1)
- PKP2 (plakophilin 2)
- PLN (phospholamban)
- S1PR1 (sphingosine-1-phosphate receptor 1)
- SCN1B (sodium voltage-gated channel beta subunit 1)
- SCN2B (sodium voltage-gated channel beta subunit 2)
- SCN3B (sodium voltage-gated channel beta subunit 3)
- SCN4B (sodium voltage-gated channel beta subunit 4)
- SCN5A (sodium voltage-gated channel alpha subunit 5)
- SLC9A1 (solute carrier family 9 member A1)
- SOD1 (superoxide dismutase 1)
- SPTBN4 (spectrin beta, non-erythrocytic 4)
- TRPM4 (transient receptor potential cation channel subfamily M member 4)
- YWHAE (tyrosine 3-monooxygenase/tryptophan 5-monooxygenase activation protein epsilon)
